CPB1 (Homo sapiens): relations recorded in MSigDB transcription factor motif sets

CPB1 has its expression controlled by LEF1; NR3C1; PBX1; PGR; TCF3.